Kinase: VRK2 (VRK serine/threonine kinase 2)
Species: Homo sapiens
Database: KEA3, prePPI library
Content: binding partners predicted by PrePPI

Interacting proteins (224):
CDC42, ATM, ZAP70, NBN, LNX1, IGF1R, FAM187B, SCYL2, SRPK1, MAP3K12, STK38L, STIP1, CDK8, HDAC1, FER, BCL2, MAP3K21, MAP3K9, CSNK1G1, TAOK1, CSNK1G2, PAK1, MAP3K20, CIP2A, PLK1,
RPS6KB1, NEK2, IRAK1, BAX, PRKCD, MAP3K4, SRPRB, TMEM17, CCT2, WEE1, CLK1, CDK4, SPEG, TP53, MAP3K7, TUBB4B, PHKG2, RAN, TARS1, RIPK2, CDK5, KRCC1, MAP3K3, CLK4, RBX1,
NLK, BMP2K, TTK, PRKD1, MAP4K5, CDKL5, MAPK9, LDHD, CSNK1D, PTK2, CCT4, CSNK1E, STK3, NFATC2, TRPM7, IRAK3, RAD50, PRKACB, BTK, YWHAZ, RAD23B, STK25, MAP3K13, NDUFA9, TMEM67,
CSNK1A1, TRIM28, CDK1, PIM1, EIF2AK3, HDAC2, MAPK14, WDR7, BCCIP, HSP90AA1, MAPK8, VRK3, BARD1, PRKCA, ALK, CSNK1G3, MAPK8IP2, LMNA, MAP2K4, JUN, IRAK4, CCNE1, MASTL, STK4, PAK2,
MAPK6, CUL1, PRKAA1, VRK2, SLK, PTPN11, YWHAE, HSPA4, DYRK1A, CTNNB1, MRE11, AKT1, TGFBR1, CSNK2A1, SHC1, SRPK2, CHEK1, MAPK3, ERN1, PDGFRA, MAPK8IP1, STK11, MAP3K11, PKN2, LYN,
APC, MAP3K1, ULK3, PRKACA, MAP3K10, MAP2K7, PRPF40A, SUMO2, COIL, STK38, ILK, CIT, PDGFRB, TRIM24, YWHAG, MOB1B, CDK12, PRKCQ, ITK, WDR48, INSR, VRK1, JAK2, MAPK15, BCL2L1,
USP39, CCND2, PBK, DDX3X, MAPK1, AURKA, UTP18, ERBB2, SRC, UHMK1, WDR11, MTOR, CAMK2B, RIPK1, TAOK3, EGFR, SUMO1, KSR1, TBK1, MAP4K3, CCNB1, TMEM216, ABI1, TCTN2, LRRK2,
FYN, HSPA8, KIT, STAT1, MAP3K5, FAF2, EVC2, PRKCB, CAMKK2, CAPRIN1, KALRN, VARS1, TRAF6, SYK, PRKCI, SPINT2, TCTN3, BRAF, TNIK, CHUK, MAPKAPK5, PSMD1, RPS6KC1, MAP2K1, PRKCE,
MELK, EP300, ULK1, EIF2AK1, SGK3, HNRNPA2B1, EIF2AK2, TCP1, CAD, YES1, CDK2, MAPK7, OXSR1, LMTK2, TAF1, YWHAQ, EIF2S1, YWHAB, CLK3, TRIB3, PAK5, WDR33, GSK3B, CCNA2
